# PMC3233530__F2

Organism: Homo sapiens
Source: Harmonizome dataset PFOCR Pathway Figure Associations 2023
Set type: pathway

Insertional mutagenesis identifies multiple networks of co-operating genes driving intestinal tumorigenesis (Pathway Figure Optical Character Recognition, )

Genes (21):
ACVR1B, ACVR2A, BMPR1A, BMPR1B, BRAF, CREBBP, GRB2, KRAS, NODAL, PIK3C2A, PIK3R1, PPP2R2A, RAF1, RB1, SMAD1, SMAD3, SMAD4, SMARCA4, USP10, USP7, YWHAZ

Study: PMC3233530
Link: https://pfocr.wikipathways.org/figures/PMC3233530__F2.html
